GO term: Rab protein signal transduction
Species: Macaca mulatta
Database: Gene Ontology annotations
Description: An intracellular signaling cassette in which a small monomeric GTPase of the Rab subfamily relays a signal.
Identifier: GO:0032482
Parent terms: is a small GTPase-mediated signal transduction
Aspect: biological process
Evidence codes: IBA biological aspect of ancestor; IEA electronic annotation

Genes annotated directly (1):
- EXPH5 (exophilin 5): involved in, IBA; IEA

Genes annotated directly: involved in, IEA (13):
RAB4B, RAB35, RAB21, RAB33A, RAB39B, RAB9B, RAB12, RAB39A, RAB33B, RAB9A, RAB4A, RAB30, RAB15
